Arthritis Rheumatoid
Homo sapiens, miEAA, miRWalk Diseases mature

microRNAs (2):
- hsa-miR-19a-3p
- hsa-miR-19b-3p
